Organism: Dictyostelium discoideum
Source: Gene Ontology annotations
Aspect: biological process
Evidence codes: ISS sequence or structural similarity

Genes annotated directly (1):
- nmt (glycylpeptide N-tetradecanoyltransferase): acts upstream of or within, ISS

GO term: N-terminal protein myristoylation
The covalent attachment of a myristoyl group to the N-terminal amino acid residue of a protein.
Identifier: GO:0006499
Parent terms: is a N-terminal protein lipidation; is a protein myristoylation
